mmu-miR-190b-3p
Mus musculus, DIANA-TarBase v9

Targets supported by HITS-CLIP (3):
- Atrx (ATRX, chromatin remodeler)
- Chd7 (chromodomain helicase DNA binding protein 7)
- Ddx3y (DEAD box helicase 3, Y-linked)
